Compound: PD217474
Species: Homo sapiens
Database: Probes & Drugs

Targets (4):
- RAB9A (RAB9A, member RAS oncogene family): biochemical pActivity 5.75
- ABL1 (ABL proto-oncogene 1, non-receptor tyrosine kinase): biochemical pActivity 6.44
- RORC (RAR related orphan receptor C): biochemical pActivity 5.2
- NPC1 (NPC intracellular cholesterol transporter 1): biochemical pActivity 5.4
